S100A12
Homo sapiens, miEAA, miRTarBase mature

microRNAs (2):
hsa-miR-146b-5p, hsa-miR-146a-5p
